Gene list: positive regulation of protein polymerization
Species: Homo sapiens
Database: Harmonizome dataset GO Biological Process Annotations 2025
Description: Any process that activates or increases the frequency, rate or extent of the process of creating protein polymers. (Gene Ontology, GO_0032273)
Link: http://amigo.geneontology.org/amigo/term/GO:0032273
Set type: biological process
Association: gene-biological process associations from curated gene annotations
Measurement: association by literature curation

Genes (72):
AKAP9, ALOX15, AMBRA1, ANKRD53, ARF6, ARL2, BAIAP2, BAIAP2L1, BAIAP2L2, BIN1, C15orf62, CARMIL1, CAV3, CCL11, CCL21, CCL24, CCL26, CCR7, CDC42EP1, CDC42EP2, CDC42EP3, CDC42EP4, CDC42EP5, CDK5R1, CDK5RAP2,
CLASP1, CLIP1, CRACD, CSF3, CTTN, DCTN1, EVL, FCHSD1, FCHSD2, FER, FES, HCK, HSP90AA1, LMOD1, LMOD2, MAPRE1, MAPT, NAV3, NCK1, NCK2, NCKAP1, NCKAP1L, NUMA1, OCLN, PFN1,
PFN2, PINK1, PKN1, PRKCE, PSRC1, PTK2B, PYCARD, RNASE1, RPS3, SKA1, SLAIN1, SLAIN2, SLTM, SNX9, TENM1, TOGARAM1, TPPP, TPPP2, TPPP3, TTBK1, VASP, VTA1
